Factor: Tead2 (TEA domain family member 2)
Species: Mus musculus
Database: ChIP-Atlas target genes
Method: ChIP-seq peaks within 1 kb of the transcription start site, averaged over public experiments; at most 1,000 genes are listed

Genes ranked by mean peak score (51):
- Asmt (acetylserotonin O-methyltransferase)
- Sspn (sarcospan)
- Oasl1 (2'-5' oligoadenylate synthetase-like 1)
- Crebzf (CREB/ATF bZIP transcription factor)
- Psma2 (proteasome subunit alpha 2)
- Mrpl32 (mitochondrial ribosomal protein L32)
- Mrpl22 (mitochondrial ribosomal protein L22)
- Cyp2c55 (cytochrome P450, family 2, subfamily c, polypeptide 55)
- Rps29 (ribosomal protein S29)
- Or7a42 (olfactory receptor family 7 subfamily A member 42)
- Zfp433 (zinc finger protein 433)
- Gm32687 (predicted gene, 32687)
- Trappc3l (trafficking protein particle complex 3 like)
- Sap18b (Sin3A-associated polypeptide 18B)
- Sap18 (Sin3A-associated polypeptide 18)
- Rab5b (RAB5B, member RAS oncogene family)
- Fbxw2 (F-box and WD-40 domain protein 2)
- Tex28 (testis expressed 28)
- Thbs1 (thrombospondin 1)
- Mettl14 (methyltransferase 14, N6-adenosine-methyltransferase subunit)
- Commd8 (COMM domain containing 8)
- Or51ab3 (olfactory receptor family 51 subfamily AB member 3)
- Slc43a3 (solute carrier family 43, member 3)
- Sertad2 (SERTA domain containing 2)
- Ccn2 (cellular communication network factor 2)
- Awat2 (acyl-CoA wax alcohol acyltransferase 2)
- Ccr3 (C-C motif chemokine receptor 3)
- Plekhg1 (pleckstrin homology and RhoGEF domain containing G1)
- Npm2 (nucleophosmin/nucleoplasmin 2)
- Rpl22 (ribosomal protein L22)
- Stip1 (stress-induced phosphoprotein 1)
- Hmox2 (heme oxygenase 2)
- Glyatl3 (glycine-N-acyltransferase-like 3)
- Lrtm2 (leucine-rich repeats and transmembrane domains 2)
- Pate4 (prostate and testis expressed 4)
- Dock9 (dedicator of cytokinesis 9)
- Dhcr7 (7-dehydrocholesterol reductase)
- Vmn1r4 (vomeronasal 1 receptor 4)
- Gm14625 (predicted gene 14625)
- Serpinb1c (serine (or cysteine) peptidase inhibitor, clade B, member 1c)
- Vmn1r81 (vomeronasal 1 receptor 81)
- Ccr1l1 (C-C motif chemokine receptor 1 like 1)
- Pglyrp2 (peptidoglycan recognition protein 2)
- Pfdn5 (prefoldin 5)
- Tspan4 (tetraspanin 4)
- Pdcd1lg2 (programmed cell death 1 ligand 2)
- Or6z1 (olfactory receptor family 6 subfamily Z member 1)
- Zfp354c (zinc finger protein 354C)
- 1110038F14Rik (RIKEN cDNA 1110038F14 gene)
- Cib4 (calcium and integrin binding family member 4)
- Or4k15c (olfactory receptor family 4 subfamily K member 15C)
